DAPK2 (death associated protein kinase 2)
Homo sapiens, KEA3, PIPs library

Content: binding partners predicted by PIPs

Interacting proteins (9):
CSF1R, TGFB1, PDGFRB, HGS, SMAD2, SMAD3, SMAD1, CHN2, FOS
